larynx (part 1 of 2)
Mus musculus, Alliance of Genome Resources curated wild-type expression

Identifier: EMAPA:18333
Parent terms: part of respiratory system
Child terms with annotated genes: larynx mucous membrane (1); larynx aditus (4); vocal folds (3); larynx connective tissue (39); larynx epithelium (7); larynx muscle (3); larynx submucosa (6)
Aspect: anatomical structure

Genes expressed here (794):
- 9130024F11Rik: (TS22, RNA in situ) PMID:14681479; (TS22, RNA in situ) PMID:17953485
- Abcf2: (TS22, RNA in situ) PMID:14681479
- Abracl (ABRA C-terminal like): (TS22, RNA in situ) PMID:14681479
- Acaa2: (TS22, RNA in situ) PMID:14681479
- Acaca: (TS22, RNA in situ) PMID:14681479
- Acad8: (TS22, RNA in situ) PMID:14681479
- Acad9: (TS22, RNA in situ) PMID:14681479
- Acadm: (TS22, RNA in situ) PMID:14681479
- Acat2: (TS22, RNA in situ) PMID:14681479
- Ackr4: (TS28, knock-in reporter)
- Acly: (TS22, RNA in situ) PMID:14681479
- Aco2: (TS22, RNA in situ) PMID:14681479
- Acot2: (TS22, RNA in situ) PMID:14681479
- Acsl1: (TS23, RNA in situ) PMID:21267068; (TS22, RNA in situ) PMID:14681479
- Acsl3: (TS22, RNA in situ) PMID:14681479
- Acsl4: (TS22, RNA in situ) PMID:14681479
- Acsl5: (TS22, RNA in situ) PMID:14681479; (TS23, RNA in situ) PMID:21267068
- Acss1: (TS22, RNA in situ) PMID:14681479
- Actc1: (TS22, knock-in reporter) PMID:25605943; (TS22, RNA in situ) PMID:14681479
- Actr10: (TS22, RNA in situ) PMID:14681479
- Acvrl1: (TS28, knock-in reporter)
- Adamts1: (TS22, RNA in situ) PMID:14681479
- Adar: (TS22, RNA in situ) PMID:14681479
- Adarb2: (TS22, RNA in situ) PMID:14681479; (TS23, RNA in situ) PMID:21267068
- Adat1: (TS22, RNA in situ) PMID:14681479
- Adcy1: (TS22, RNA in situ) PMID:14681479
- Adcy2: (TS22, RNA in situ) PMID:14681479
- Adcy4: (TS22, RNA in situ) PMID:14681479
- Adcy5: (TS22, RNA in situ) PMID:14681479
- Adcy7: (TS22, RNA in situ) PMID:14681479
- Adcy8: (TS22, RNA in situ) PMID:17953485; (TS22, RNA in situ) PMID:14681479
- Adgre5: (TS28, knock-in reporter)
- Adi1: (TS22, RNA in situ) PMID:14681479
- Adk: (TS22, RNA in situ) PMID:14681479
- Adsl: (TS22, RNA in situ) PMID:14681479
- Aff4: (TS22, RNA in situ) PMID:14681479
- Agpat2: (TS22, RNA in situ) PMID:14681479
- Agpat5: (TS23, RNA in situ) PMID:21267068
- Ak3: (TS22, RNA in situ) PMID:14681479
- Ak4: (TS22, RNA in situ) PMID:14681479
- Akap8 (A kinase anchor protein 8): (TS22, RNA in situ) PMID:14681479
- Aldh1a1: (TS22, RNA in situ) PMID:14681479
- Aldh1a2: (TS22, RNA in situ) PMID:14681479
- Aldh1a3: (TS22, RNA in situ) PMID:14681479
- Aldh4a1: (TS22, RNA in situ) PMID:14681479
- Aldh7a1: (TS22, RNA in situ) PMID:14681479
- Aldoa: (TS22, RNA in situ) PMID:14681479
- Alox15: (TS22, RNA in situ) PMID:14681479
- Amd1: (TS22, RNA in situ) PMID:14681479
- Amd2: (TS22, RNA in situ) PMID:14681479
- Ano1: (TS22, RNA in situ) PMID:14681479
- Anp32a: (TS22, RNA in situ) PMID:14681479
- Anxa11: (TS22, RNA in situ) PMID:14681479
- Ap2b1: (TS22, RNA in situ) PMID:14681479
- Ap2m1 (adaptor-related protein complex 2, mu 1 subunit): (TS22, RNA in situ) PMID:14681479
- Apba2 (amyloid beta precursor protein binding family A member 2): (TS22, RNA in situ) PMID:14681479
- App: (TS22, RNA in situ) PMID:14681479
- Arf3: (TS22, RNA in situ) PMID:14681479
- Arg2: (TS22, RNA in situ) PMID:14681479
- Arhgap11a: (TS22, RNA in situ) PMID:14681479
- Arhgap5: (TS22, RNA in situ) PMID:14681479; (TS22, RNA in situ) PMID:17953485
- Arid1a: (TS22, RNA in situ) PMID:14681479
- Arid1b: (TS22, RNA in situ) PMID:14681479
- Atm (ataxia telangiectasia mutated): (TS22, RNA in situ) PMID:14681479
- Atp1a1: (TS22, RNA in situ) PMID:14681479
- Atp1b1: (TS22, RNA in situ) PMID:14681479
- Atp5f1a: (TS22, RNA in situ) PMID:14681479
- Atp5mc3: (TS22, RNA in situ) PMID:14681479
- Atp5pd: (TS22, RNA in situ) PMID:14681479
- Atp5pf: (TS22, RNA in situ) PMID:14681479
- Atp6v0a4: (TS22, RNA in situ) PMID:14681479
- Atp6v1d: (TS22, RNA in situ) PMID:14681479
- Atp8a1: (TS28, knock-in reporter)
- Aurkb (aurora kinase B): (TS22, RNA in situ) PMID:14681479
- Auts2: (TS22, RNA in situ) PMID:14681479
- Axl: (TS28, knock-in reporter)
- B3galt2: (TS28, knock-in reporter)
- B4galt5: (TS23, RNA in situ) PMID:21267068
- Bace2: (TS22, RNA in situ) PMID:14681479
- Bambi: (TS22, RNA in situ) PMID:14681479
- Bcat2: (TS22, RNA in situ) PMID:14681479
- Bckdhb: (TS22, RNA in situ) PMID:14681479
- Bdnf: (TS22, RNA in situ) PMID:17953485; (TS22, RNA in situ) PMID:14681479
- Bid: (TS23, RNA in situ) PMID:21267068
- Birc5: (TS22, RNA in situ) PMID:14681479
- Bmi1: (TS22, RNA in situ) PMID:14681479
- Bmp4: (TS22, RNA in situ) PMID:14681479
- Bmpr1a: (TS22, RNA in situ) PMID:14681479
- Bnip3l: (TS22, RNA in situ) PMID:14681479
- Brwd1: (TS22, RNA in situ) PMID:14681479
- Btf3: (TS22, RNA in situ) PMID:14681479
- Btf3l4: (TS22, RNA in situ) PMID:14681479
- Bub1: (TS22, RNA in situ) PMID:14681479
- Bub1b (BUB1B, mitotic checkpoint serine/threonine kinase): (TS22, RNA in situ) PMID:14681479
- C1galt1: (TS22, RNA in situ) PMID:14681479
- Ca10: (TS22, RNA in situ) PMID:14681479
- Ca12: (TS22, RNA in situ) PMID:14681479
- Ca15 (carbonic anhydrase 15): (TS22, RNA in situ) PMID:14681479
- Ca2 (carbonic anhydrase 2): (TS22, RNA in situ) PMID:14681479
- Ca8: (TS22, RNA in situ) PMID:14681479
- Cacna1c: (TS28, knock-in reporter)
- Cacng4 (calcium channel, voltage-dependent, gamma subunit 4): (TS28, knock-in reporter)
- Cad: (TS22, RNA in situ) PMID:14681479
- Calm1: (TS22, RNA in situ) PMID:14681479
- Calm2: (TS22, RNA in situ) PMID:14681479
- Calm3: (TS22, RNA in situ) PMID:14681479
- Cars1 (cysteinyl-tRNA synthetase 1): (TS22, RNA in situ) PMID:14681479
- Casp12: (TS28, knock-in reporter)
- Cbfb: (TS22, RNA in situ) PMID:14681479
- Ccn1: (TS22, RNA in situ) PMID:14681479
- Ccn2: (TS23, RNA in situ) PMID:21267068
- Ccna2: (TS22, RNA in situ) PMID:14681479
- Ccnd2: (TS22, RNA in situ) PMID:14681479
- Ccnl2: (TS22, RNA in situ) PMID:14681479
- Cd38: (TS22, RNA in situ) PMID:14681479
- Cd81: (TS22, RNA in situ) PMID:14681479
- Cdc14a: (TS22, RNA in situ) PMID:14681479
- Cdca7: (TS22, RNA in situ) PMID:14681479
- Cdh1: (TS22, RNA in situ) PMID:14681479
- Cdh11: (TS22, RNA in situ) PMID:14681479
- Cdh2: (TS22, RNA in situ) PMID:14681479
- Cdh3: (TS22, RNA in situ) PMID:14681479
- Cdh4: (TS22, RNA in situ) PMID:14681479
- Cdh5 (cadherin 5): (TS22, RNA in situ) PMID:14681479
- Cdh6 (cadherin 6): (TS22, RNA in situ) PMID:14681479
- Cdh8: (TS22, RNA in situ) PMID:17953485; (TS22, RNA in situ) PMID:14681479
- Cdk1: (TS22, RNA in situ) PMID:14681479
- Cdk14 (cyclin dependent kinase 14): (TS22, RNA in situ) PMID:14681479
- Cdk4 (cyclin dependent kinase 4): (TS22, RNA in situ) PMID:14681479
- Cdk5r1: (TS22, RNA in situ) PMID:14681479
- Cdkn1a: (TS22, RNA in situ) PMID:14681479
- Cdkn1c: (TS22, RNA in situ) PMID:14681479
- Cdkn2c: (TS22, RNA in situ) PMID:14681479
- Cds1: (TS22, RNA in situ) PMID:14681479
- Cerk: (TS22, RNA in situ) PMID:14681479
- Cfap410: (TS22, RNA in situ) PMID:14681479
- Chaf1b: (TS22, RNA in situ) PMID:14681479
- Chd2: (TS22, RNA in situ) PMID:14681479
- Chodl (chondrolectin): (TS22, RNA in situ) PMID:14681479
- Chrd: (TS22, RNA in situ) PMID:14681479
- Chrm3: (TS22, RNA in situ) PMID:14681479
- Chrnb2: (TS22, RNA in situ) PMID:14681479
- Chst2: (TS22, RNA in situ) PMID:14681479
- Chst3: (TS28, knock-in reporter)
- Ckmt1: (TS22, RNA in situ) PMID:14681479
- Cldn4: (TS23, RNA in situ) PMID:21267068
- Cldn8: (TS22, RNA in situ) PMID:14681479
- Clu (clusterin): (TS22, RNA in situ) PMID:14681479
- Cnih1: (TS22, RNA in situ) PMID:14681479
- Cnot1: (TS22, RNA in situ) PMID:14681479
- Cntf: (TS22, RNA in situ) PMID:17953485; (TS22, RNA in situ) PMID:14681479
- Cntn1: (TS22, RNA in situ) PMID:14681479
- Col17a1: (TS23, RNA in situ) PMID:21267068
- Col18a1: (TS22, RNA in situ) PMID:14681479
- Col2a1: (TS22, RNA in situ) PMID:9119111; (TS25, RNA in situ) PMID:9119111; 4 more
- Col6a1: (TS22, RNA in situ) PMID:14681479
- Comt: (TS22, RNA in situ) PMID:14681479
- Cox4i1: (TS22, RNA in situ) PMID:14681479
- Cox6c (cytochrome c oxidase subunit 6C): (TS22, RNA in situ) PMID:14681479
- Coxfa4: (TS22, RNA in situ) PMID:14681479
- Cpd: (TS22, RNA in situ) PMID:14681479
- Cpe: (TS22, RNA in situ) PMID:14681479
- Cpt1c: (TS22, RNA in situ) PMID:14681479
- Cpt2: (TS22, RNA in situ) PMID:14681479
- Cpxm1: (TS22, RNA in situ) PMID:14681479
- Crabp1: (TS22, RNA in situ) PMID:14681479
- Crat: (TS22, RNA in situ) PMID:14681479
- Crb1: (TS22, RNA in situ) PMID:14681479
- Crls1: (TS22, RNA in situ) PMID:14681479
- Cryzl1: (TS22, RNA in situ) PMID:14681479
- Cs: (TS22, RNA in situ) PMID:14681479
- Csl (citrate synthase like): (TS22, RNA in situ) PMID:14681479
- Csrp1: (TS22, RNA in situ) PMID:14681479
- Cstb: (TS22, RNA in situ) PMID:14681479
- Ctnna1: (TS22, RNA in situ) PMID:14681479
- Ctnnb1: (TS22, RNA in situ) PMID:14681479
- Ctse: (TS23, RNA in situ) PMID:21267068
- Cux1: (TS22, RNA in situ) PMID:14681479
- Cxadr: (TS23, RNA in situ) PMID:21267068
- Cxcl12: (TS22, RNA in situ) PMID:14681479
- Cxxc4 (CXXC finger 4): (TS23, RNA in situ) PMID:21267068
- Cyp26b1: (TS22, RNA in situ) PMID:14681479; (TS22, RNA in situ) PMID:11744378
- Cyp2f2: (TS23, RNA in situ) PMID:21267068; (TS22, RNA in situ) PMID:14681479
- Cyp4f13: (TS22, RNA in situ) PMID:14681479
- Dars1: (TS22, RNA in situ) PMID:14681479
- Dazap1: (TS22, RNA in situ) PMID:14681479
- Dbt: (TS22, RNA in situ) PMID:14681479
- Dcn: (TS22, RNA in situ) PMID:14681479
- Ddo: (TS22, RNA in situ) PMID:14681479
- Ddx3x: (TS22, RNA in situ) PMID:14681479
- Ddx5 (DEAD box helicase 5): (TS22, RNA in situ) PMID:14681479
- Dgat2: (TS22, RNA in situ) PMID:14681479
- Dgka: (TS22, RNA in situ) PMID:14681479
- Dhrs3: (TS22, RNA in situ) PMID:14681479
- Dicer1: (TS22, RNA in situ) PMID:14681479
- Dio2: (TS22, RNA in situ) PMID:14681479
- Dkk4: (TS22, RNA in situ) PMID:14681479
- Dll1: (TS22, RNA in situ) PMID:14681479
- Dlst: (TS22, RNA in situ) PMID:14681479
- Dlx2: (TS22, RNA in situ) PMID:14681479
- Dlx3: (TS22, RNA in situ) PMID:14681479
- Dlx5: (TS22, RNA in situ) PMID:14681479
- Dnajb9: (TS22, RNA in situ) PMID:14681479
- Dnajc16: (TS22, RNA in situ) PMID:14681479
- Dpyd: (TS22, RNA in situ) PMID:14681479
- Drd1: (TS22, RNA in situ) PMID:14681479
- Drd2: (TS22, RNA in situ) PMID:14681479
- Dsc2: (TS23, RNA in situ) PMID:21267068
- Dsg2: (TS23, RNA in situ) PMID:21267068
- Dtd1: (TS22, RNA in situ) PMID:14681479
- Dusp14: (TS22, RNA in situ) PMID:14681479
- Dusp16 (dual specificity phosphatase 16): (TS22, RNA in situ) PMID:14681479
- Dusp9 (dual specificity phosphatase 9): (TS22, RNA in situ) PMID:14681479
- E2f3: (TS22, RNA in situ) PMID:14681479
- E2f4: (TS22, RNA in situ) PMID:14681479
- E2f6: (TS22, RNA in situ) PMID:14681479
- E4f1: (TS22, RNA in situ) PMID:14681479
- Ebf1: (TS22, RNA in situ) PMID:14681479
- Ece1: (TS23, RNA in situ) PMID:21267068
- Efemp2: (TS28, knock-in reporter)
- Efna1: (TS22, RNA in situ) PMID:14681479
- Efna3: (TS22, RNA in situ) PMID:14681479
- Efna5: (TS22, RNA in situ) PMID:14681479
- Elf1 (E74 like ETS transcription factor 1): (TS22, RNA in situ) PMID:14681479; (TS23, RNA in situ) PMID:21267068
- Elf2: (TS22, RNA in situ) PMID:14681479
- Elk1: (TS22, RNA in situ) PMID:14681479
- Emb: (TS23, RNA in situ) PMID:21267068
- Emp2: (TS23, RNA in situ) PMID:21267068
- Enc1: (TS22, RNA in situ) PMID:14681479
- Eno1: (TS22, RNA in situ) PMID:14681479
- Eno2: (TS22, RNA in situ) PMID:14681479
- Eno3: (TS22, RNA in situ) PMID:14681479
- Enpp2: (TS23, RNA in situ) PMID:21267068; (TS22, RNA in situ) PMID:14681479
- Entpd1 (ectonucleoside triphosphate diphosphohydrolase 1): (TS22, RNA in situ) PMID:14681479
- Entpd3: (TS22, RNA in situ) PMID:14681479
- Entpd6: (TS22, RNA in situ) PMID:14681479
- Epcam: (TS22, RNA in situ) PMID:14681479; (TS23, RNA in situ) PMID:21267068
- Epha3: (TS22, RNA in situ) PMID:14681479
- Epha7: (TS22, RNA in situ) PMID:14681479
- Ephb2: (TS22, RNA in situ) PMID:14681479
- Ephb3 (Eph receptor B3): (TS24, RNA in situ) PMID:7478528
- Ephb6 (Eph receptor B6): (TS22, RNA in situ) PMID:14681479
- Eppk1: (TS23, RNA in situ) PMID:21267068
- Eps8l3: (TS22, RNA in situ) PMID:14681479
- Erbb2: (TS23, RNA in situ) PMID:21267068
- Erh: (TS22, RNA in situ) PMID:14681479
- Esco2: (TS22, RNA in situ) PMID:14681479
- Esr1: (TS22, RNA in situ) PMID:14681479; (TS22, RNA in situ) PMID:10330493
- Esrp2: (TS23, RNA in situ) PMID:21267068
- Etfa: (TS22, RNA in situ) PMID:14681479
- Eva1c: (TS22, RNA in situ) PMID:14681479
- Ezr: (TS22, RNA in situ) PMID:14681479; (TS23, RNA in situ) PMID:21267068
- F3: (TS23, RNA in situ) PMID:21267068
- Fam114a2: (TS22, RNA in situ) PMID:14681479
- Fars2: (TS22, RNA in situ) PMID:14681479
- Farsa: (TS22, RNA in situ) PMID:14681479
- Farsb: (TS22, RNA in situ) PMID:14681479
- Fbn1: (TS21, RNA in situ) PMID:7744963
- Fbn2: (TS21, RNA in situ) PMID:7744963
- Fgf12: (TS22, RNA in situ) PMID:14681479
- Fgf14: (TS22, RNA in situ) PMID:14681479; (TS22, RNA in situ) PMID:17953485
- Fgf2: (TS22, RNA in situ) PMID:14681479
- Fgf5: (TS22, RNA in situ) PMID:14681479
- Fgf7 (fibroblast growth factor 7): (TS24, RNA in situ) PMID:7655084; (TS22, RNA in situ) PMID:14681479; 1 more
- Fgf9: (TS22, RNA in situ) PMID:14681479
- Fgfr1: (TS22, RNA in situ) PMID:14681479
- Fgfr2: (TS24, RNA in situ) PMID:7655084; (TS22, RNA in situ) PMID:14681479; 1 more
- Fgfr3: (TS22, RNA in situ) PMID:14681479
- Fgfr4: (TS22, RNA in situ) PMID:14681479
- Fh1: (TS22, RNA in situ) PMID:14681479
- Fhl1: (TS22, RNA in situ) PMID:14681479
- Firre: (TS23, RNA in situ) PMID:21267068
- Fkbp3: (TS22, RNA in situ) PMID:14681479
- Flot1: (TS22, RNA in situ) PMID:14681479
- Foxa1: (TS22, RNA in situ) PMID:14681479
- Foxa2: (TS22, RNA in situ) PMID:14681479
- Foxf2: (TS22, RNA in situ) PMID:14681479; (TS23, RNA in situ) PMID:21267068
- Foxi1: (TS22, RNA in situ) PMID:14681479
- Foxj1: (TS22, RNA in situ) PMID:14681479
- Foxj2: (TS22, RNA in situ) PMID:14681479
- Foxm1: (TS22, RNA in situ) PMID:14681479
- Frat2: (TS22, RNA in situ) PMID:14681479
- Fyn: (TS22, RNA in situ) PMID:14681479
- Fzd1: (TS22, RNA in situ) PMID:14681479
- Fzd10: (TS22, RNA in situ) PMID:14681479
- Fzd3: (TS22, RNA in situ) PMID:14681479
- Fzd4: (TS22, RNA in situ) PMID:14681479
- Fzd6: (TS22, RNA in situ) PMID:14681479
- Fzd7: (TS22, RNA in situ) PMID:14681479
- G3bp1: (TS22, RNA in situ) PMID:14681479
- Gabbr1: (TS28, knock-in reporter)
- Gabpa: (TS22, RNA in situ) PMID:14681479
- Gabrb1: (TS22, RNA in situ) PMID:17953485; (TS22, RNA in situ) PMID:14681479
- Gabrb2: (TS22, RNA in situ) PMID:17953485; (TS22, RNA in situ) PMID:14681479
- Gabrd: (TS23, RNA in situ) PMID:21267068
- Gadd45g: (TS22, RNA in situ) PMID:14681479
- Gale (galactose-4-epimerase, UDP): (TS22, RNA in situ) PMID:14681479
- Galnt1: (TS22, RNA in situ) PMID:14681479
- Galnt17: (TS22, RNA in situ) PMID:14681479
- Galnt18: (TS22, RNA in situ) PMID:14681479
- Gan: (TS22, RNA in situ) PMID:14681479
- Gapdh: (TS22, RNA in situ) PMID:14681479
- Gart: (TS22, RNA in situ) PMID:14681479
- Gas5: (TS22, RNA in situ) PMID:14681479
- Gata1: (TS22, RNA in situ) PMID:14681479
- Gata2: (TS22, RNA in situ) PMID:14681479
- Gata3: (TS22, RNA in situ) PMID:14681479; (TS23, RNA in situ) PMID:21267068
- Gcat: (TS22, RNA in situ) PMID:14681479
- Gch1: (TS22, RNA in situ) PMID:14681479
- Gclc: (TS22, RNA in situ) PMID:14681479; (TS23, RNA in situ) PMID:21267068
- Gdi2: (TS22, RNA in situ) PMID:14681479
- Gfap: (TS22, RNA in situ) PMID:14681479
- Gfpt1: (TS22, RNA in situ) PMID:14681479
- Ghitm: (TS22, RNA in situ) PMID:14681479
- Gins1: (TS22, RNA in situ) PMID:14681479
- Gja1: (TS22, RNA in situ) PMID:14681479
- Gjb2: (TS22, RNA in situ) PMID:14681479
- Glul: (TS22, RNA in situ) PMID:14681479
- Gm20186: (TS22, RNA in situ) PMID:14681479
- Gmppb: (TS22, RNA in situ) PMID:14681479
- Gmpr: (TS22, RNA in situ) PMID:14681479
- Gmps: (TS22, RNA in situ) PMID:14681479
- Gnai2: (TS22, RNA in situ) PMID:14681479
- Gnpat: (TS22, RNA in situ) PMID:14681479
- Golga4 (golgin A4): (TS22, RNA in situ) PMID:14681479
- Got2: (TS22, RNA in situ) PMID:14681479
- Gpd2 (glycerol phosphate dehydrogenase 2, mitochondrial): (TS22, RNA in situ) PMID:14681479
- Gpi1: (TS22, RNA in situ) PMID:14681479
- Gpx6: (TS22, RNA in situ) PMID:14681479
- Gpx8 (glutathione peroxidase 8 (putative)): (TS22, RNA in situ) PMID:14681479
- Grb7: (TS23, RNA in situ) PMID:21267068
- Grhl2: (TS22, RNA in situ) PMID:14681479; (TS23, RNA in situ) PMID:21267068
- Gria1: (TS22, RNA in situ) PMID:14681479; (TS22, RNA in situ) PMID:17953485
- Grk5: (TS28, knock-in reporter)
- Gsc (goosecoid homeobox): (TS22, RNA in situ) PMID:14681479
- Gsn: (TS22, RNA in situ) PMID:14681479
- Gsta4: (TS22, RNA in situ) PMID:14681479; (TS23, RNA in situ) PMID:21267068
- Gstm2 (glutathione S-transferase, mu 2): (TS22, RNA in situ) PMID:14681479
- Gtf3c2: (TS22, RNA in situ) PMID:14681479
- Gucy1a1: (TS22, RNA in situ) PMID:14681479
- Gucy1b1: (TS22, RNA in situ) PMID:14681479
- Guk1: (TS22, RNA in situ) PMID:14681479
- Gys1: (TS22, RNA in situ) PMID:14681479
- H2bc4: (TS22, RNA in situ) PMID:14681479
- Hadh (hydroxyacyl-Coenzyme A dehydrogenase): (TS22, RNA in situ) PMID:14681479
- Hadha: (TS22, RNA in situ) PMID:14681479
- Hagh: (TS22, RNA in situ) PMID:14681479
- Hap1: (TS22, RNA in situ) PMID:14681479
- Hars1: (TS22, RNA in situ) PMID:14681479
- Hes1: (TS23, RNA in situ) PMID:21267068
- Hes6: (TS22, RNA in situ) PMID:14681479
- Hip1r: (TS23, RNA in situ) PMID:21267068
- Hipk2: (TS22, RNA in situ) PMID:14681479
- Hk2: (TS22, RNA in situ) PMID:14681479
- Hmgn1: (TS22, RNA in situ) PMID:14681479
- Hnrnpdl: (TS22, RNA in situ) PMID:14681479
- Homer1: (TS22, RNA in situ) PMID:14681479
- Hprt1: (TS22, RNA in situ) PMID:14681479
- Hs6st1: (TS22, RNA in situ) PMID:14681479
- Hsp90aa1: (TS24, immunohistochemistry) PMID:12136260; (TS22, immunohistochemistry) PMID:12136260; 1 more
- Hspb7: (TS22, RNA in situ) PMID:14681479
- Hspb8: (TS22, RNA in situ) PMID:14681479
- Iars1: (TS22, RNA in situ) PMID:14681479
- Iars2: (TS22, RNA in situ) PMID:14681479
- Ide: (TS22, RNA in situ) PMID:14681479
- Idh1 (isocitrate dehydrogenase 1 (NADP+), soluble): (TS22, RNA in situ) PMID:14681479
- Idh2: (TS22, RNA in situ) PMID:14681479
- Idh3a: (TS22, RNA in situ) PMID:14681479
- Idh3b: (TS22, RNA in situ) PMID:14681479
- Idh3g: (TS22, RNA in situ) PMID:14681479
- Igf1: (TS22, RNA in situ) PMID:14681479
- Igf2: (TS22, RNA in situ) PMID:14681479
- Iigp1: (TS23, RNA in situ) PMID:21267068
- Il10rb: (TS22, RNA in situ) PMID:14681479
- Il16: (TS23, RNA in situ) PMID:21267068
- Irx1: (TS23, RNA in situ) PMID:21267068; (TS22, RNA in situ) PMID:14681479
- Irx2: (TS22, RNA in situ) PMID:14681479
- Isl1: (TS22, RNA in situ) PMID:14681479
- Itga3: (TS22, RNA in situ) PMID:14681479
- Ivd: (TS22, RNA in situ) PMID:14681479
- Jag2: (TS23, RNA in situ) PMID:21267068
- Jarid2: (TS22, RNA in situ) PMID:14681479
- Jup: (TS23, RNA in situ) PMID:21267068
- Kars1: (TS22, RNA in situ) PMID:14681479
- Kat5: (TS23, RNA in situ) PMID:17517537
- Kat8: (TS23, RNA in situ) PMID:17517537
- Kif11: (TS22, RNA in situ) PMID:14681479
- Kif15: (TS22, RNA in situ) PMID:14681479
- Kif4: (TS22, RNA in situ) PMID:14681479
- Kif5b: (TS22, RNA in situ) PMID:14681479
- Kifc1: (TS22, RNA in situ) PMID:14681479
- Kifc5b (kinesin family member C5B): (TS22, RNA in situ) PMID:14681479
- Kitl: (TS22, RNA in situ) PMID:14681479
- Kpna2: (TS22, RNA in situ) PMID:14681479
- Kpna4 (karyopherin subunit alpha 4): (TS22, RNA in situ) PMID:14681479
- Kremen1: (TS22, RNA in situ) PMID:14681479
- Krt10: (TS23, RNA in situ) PMID:21267068
- Krt13 (keratin 13): (TS23, RNA in situ) PMID:21267068
- Krt15: (TS23, RNA in situ) PMID:21267068
- Krt16: (TS23, RNA in situ) PMID:21267068
- Krt18: (TS23, RNA in situ) PMID:21267068
- Krt19: (TS23, RNA in situ) PMID:21267068
- Krt5: (TS21, immunohistochemistry) PMID:33515576; (TS23, immunohistochemistry) PMID:33515576; 1 more
- Krt75: (TS23, RNA in situ) PMID:21267068
- Krt8: (TS24, immunohistochemistry) PMID:33515576; (TS21, immunohistochemistry) PMID:33515576; 1 more
- Kyat1: (TS22, RNA in situ) PMID:14681479; (TS23, RNA in situ) PMID:21267068
- L1cam: (TS22, RNA in situ) PMID:14681479
- Lama5: (TS23, RNA in situ) PMID:21267068
- Lamc1 (laminin, gamma 1): (TS22, RNA in situ) PMID:14681479
- Lancl1 (LanC (bacterial lantibiotic synthetase component C)-like 1): (TS22, RNA in situ) PMID:14681479
